Organism: Homo sapiens
Source: ChEA3 tissue library, pancreas
Content: genes co-expressed with the factor in samples of this tissue

Co-expressed genes (300):
GABRD, HTR6, ICAM5, C1QL4, RP11-573D15.1, IL27RA, HOXB9, ISM2, RP11-864G5.1, ERCC1, CHEK2, RP11-178C3.8, OSR1, IGF2BP3, RSPO4, GOLGA8H, ADAM11, MTCYBP21, EREG, PTX3, DLX4, COL6A4P1, CUBN, GPAT3, HOXB8,
SMS, SPRY4, COLGALT1, RP11-575G13.2, ARMC12, ABCA10, GJC1, EPOP, MAP2K2, NT5E, SPDYE12, DESI2, UAP1, SLC45A1, DNER, MTND5P1, RP11-312J18.5, GS1-393G12.13, RNF182, SEMA3A, AC018641.7, SPTLC1P1, TFAP2A, MYC, ADGRG6,
MOK, NFU1P2, ZNF217, FSD1, DLX1, ZNF280A, UGT1A12P, CGREF1, GART, DUXAP8, PSPC1P1, PPIAP19, FMNL2, RTTN, ECT2, DNTTIP1, TUFM, VIM, RP11-761N21.2, DKKL1, ABC13-48559800H2.1, ZP3, NDC1, H2AP, FEZ2,
IGF2BP2, RGMB, IL12A, SLC25A41, HNRNPA1P10, FAM86JP, RP11-331H2.4, PMPCA, ADARB1, RP11-294L11.1, CCDC71L, NUF2, AC012512.1, CCT7P2, CDCA7, C12orf56, CYB5B, RAP2B, AC011290.5, GMPS, SLC38A2, RP11-550F7.1, GPSM2, DNAAF5, EPHA4,
PYGB, CSPG5, PRRX2, SEMA3C, PRDM12, RYK, CNN2P9, SMURF2, SPACDR, ULBP3, CALML6, AK4P3, DOCK11, ASMTL, ALDH4A1, SCML2, PDCD11, TYSND1, RP11-216L13.17, FAM220CP, NR2F1, ENTR1, NRROS, RFWD3, LMNB2,
NOB1, NBPF7P, LRRC3, GTF2H3, SNAPC2, NEMP2, GEMIN5, TEX19, FAM86GP, CCDC166, UHRF1, CCDC68, MCIDAS, THSD1, ERI1, PFAS, XPO5, NUP155, CBY2, FOXD2, SBK3, PKD1L1, TPTE2P6, RP4-800G7.3, UHRF2,
CDC25B, PRELID3A, HCN2, SLC39A10, RP11-216L13.21, MCTS2, NEMP1, HSPB1P1, DHX33, BZW2, SHC1, GNL3LP1, AC010900.2, FASTKD4, MRPL30, INTS13, ASPM, MTND6P21, ALG1L13P, MSH2, OTX1, LIPA, KIF2C, ATIC, GAPDHP14,
ALDH7A1, C9orf40, TMEM221, RP11-496I2.5, RAET1K, F2R, PALD1, PDE10A, SLC5A3, EIF2S3, DENND10P1, ERCC6L, RP11-101E3.5, CKAP5, NOLC1, ERMP1, KPNA4, SRPK1, RBBP7, RP11-328P23.2, CCT4, BUB1, SIX1, DFFA, RCC1L,
CASTOR1, CTB-52I2.4, RP11-339B21.8, EEF1E1P1, FAM53A, NOP2, RUMY3, RRP1B, PGAP1, ERRFI1, RUMY1, ZMYM1, LMNB1, ENTREP3, PAICS, CTAGE7P, KREMEN2, MLF2, SH3TC2, RHBDF1P1, RGS9BP, MRPS18AP1, HASPIN, STIL, MCCC2,
PRRT4, UCK2, CAP2, CKS1BP3, SNX18P7, CLDN11, WDR75, TTK, OSTN, CDK16, KIF11, CHEK1, MRPS36P5, TBC1D3P1, DRC11, MTX1LP, ELMOD1, CAPRIN2, LRPPRC, CALB2, KCNIP3, NPM1, HNRNPA1P49, KIF14, SMC4,
AC096582.9, RAB27B, P2RX5, NOC3L, GLO1, PTCD3, PRDM8, HSPD1, WDR5, LAS1L, SUPV3L1, AIFM1, UBE2E3, MYBBP1A, NMT2, RP11-529F4.1, HSD17B1P1, UBQLN4P1, NLN, ARF4P2, DHFR, PLBD1, LOC102724560, RP11-96J15.1, SH2D5,
MCM6, RUMY4, SHC3, DLGAP5, RACK1, TRAP1, PHLDA1, PCOLCE2, SLC16A1, BUB1B, BEGAIN, HSD3B7, NPAS2, RP11-173M1.5, PMS2P10, TARBP1, RP11-251G23.2, TAFA3, YARS2, ANKRD13B, DNAJB6, ABCC2, NDC80, OLA1, CCZ1

Transcription factor: NPAS1 (neuronal PAS domain protein 1)
